Transcription factor: CHAMP1 (chromosome alignment maintaining phosphoprotein 1)
Species: Homo sapiens
Database: ChEA3 tissue library, adipose
Content: genes co-expressed with the factor in samples of this tissue

Co-expressed genes (300):
CCNK, MBTPS2, UBQLN2, PIP5K1A, RMI1, SEC23IP, ATIC, ZNF618, PIGCP1, ULBP1, SPDL1, HDAC2, SLC7A1, GXYLT1, GOLM1, ARCN1, AP2B1, IGF2BP2, TFDP1, HMGXB4, C18orf54, ERLIN1, RAD51, KDELR2, KCTD9,
FOXL2, GMPS, SEC24D, PRKCA, TMEM171, TPM4, PRRC1, SSH1, CREB3L1, ACVR1, SUPT16H, GPR107, ZNHIT6, APOBEC3C, POGLUT3, EDEM1, RUMY2, MGAT5, GANAB, EXOG, DDIAS, DCAF7, RPL29P19, GARS1, ANKRD34A,
CKAP4, PDIA3, RTL10, SMC2, DDAH1, NEK6, UBE2Z, SLC9A1, KIRREL1, ZWILCH, RAI14, SERTAD2, LARP1, IKBIP, RUMY3, SIPA1L1, NDST1, FHL3, SRP72, SEC24A, PIAS3, GRIN2D, USP42, PALLD, GTF3C4,
PRR16, PRAF2, LOX, ELF4, WDR44, MARVELD1, HNRNPR, ABCC1, RBFOX2, ANKRD52, PARVA, LASP1, ACTR2, ARL9, TSHZ3, ZFP69B, PAICS, WNT5B, MED14, LRP12, GNB3, FBXO5, NDE1, SMARCAL1, MEAK7,
DAP, SCRN1, OSBPL3, TYMS, CLIP3, SLIT2, MTF1, RECK, COL6A1, PTX3, PPP1R18, PABPC1, VEGFC, ASAP1, FN1, CALU, NIPAL3, CLSTN1, TLCD3A, TIMP2, TFG, RAD1, BASP1, KRT8P14, CDH4,
TPBG, TRNP1, SPATS2, CAD, TRAM2, PAK2, PROSER1, SDC4, SPRED2, SIMC1, MAP4K4, XPC, ASB1, MCFD2, DCLRE1B, ZC3HAV1L, EDC3, RPS6KA2, TSLIG3A, EVA1A, RP4-657E11.10, TSPAN5, NKRF, NT5DC2, RNF4,
PLEKHN1, SGTB, DEPDC7, NEXN, AC243687.1, CNNM4, EPRS1, AC131263.1, SNX24, UBE2FP1, CMTM4, GEMIN4, CKAP2L, WBP11, NUF2, GAR1, CMTM1, CENPK, KIAA0753, PXDN, RAD54L, NEK1, GLI3, CREB3L2, RP11-611L7.2,
EIF4G3, SDAD1, PATL1, HOXC8, PRIM1, NXN, UBP1, SH3RF1, VGLL3, RBBP8, TCP11L1, EVC, RAD18, KCNS1, PRR11, TSR1, RAD51AP1, WDR1, ATP2A2, AC108463.2, CENPM, SLC16A3, PLEKHA8, RPL18AP7, PSMD5,
FAM3C, ZFP91, MELK, MYOF, RTF1, ERCC2, ADAM9, ALDH1L2, PDIA5, BRPF3, CENPA, LOXL1, RFC4, C22orf23, YY2, TRERF1, G3BP2, GCNT1, COL6A2, APP, NOLC1, DNMT1, ZBTB39, RAET1K, CCBE1,
C12orf75, KHSRP, AUNIP, GALNT10, MTHFD2, TRIM44, ENAH, MOB1B, LSM11, MTFR2, TRPV4, RIMOC1, ARHGAP11A, LRRC59, APCDD1L, FGF5, ULBP2, TATDN2, SH3BP4, CKAP5, RP11-495P10.9, SLC17A9, GSPT1, CLIC4, PHLDA2,
MSH2, KLF16, ACTB, HTR1B, PITPNB, SHCBP1, EMILIN1, CDCA8, AC098614.2, PRKD1, RELL2, TMEM131, POLE2, ANO7, SERBP1, NUFIP1, MTX1LP, UCK2, PIP5KL1, HSP90B1, RGS7, CNTNAP1, WNT5A, SOX12, ZNF827,
FKBP11, CHN1, FLNC, LMAN1, DNAJB4, FSTL1, KIF23, PPIL4, CHD3, C9orf50, RBL1, DPY19L2P3, SEC31A, TOP1, LOXL2, RAB3B, SEC61A1, RP11-381E24.1, ATAD2, WDHD1, CTPS1, CARM1, ADARB1, MAP2K5, THAP10
